# transaminase activity (GO:0008483)

Organism: Caenorhabditis elegans
Source: WormEnrichr library Coexpression Predicted GO Molecular Function 2018
Set type: genes predicted for the term from their co-expression with genes already linked to it

Genes (179):
fat-6, glt-1, alh-11, ctsa-2, itr-1, bli-3, F35C8.5, eelo-2, F56F10.1, acox-1.2, mrp-3, acl-7, Y7A5A.1, ech-5, asp-1, lev-11, haf-4, trak-1, asg-2, aqp-7, dnpp-1, pcp-1, Y32F6A.4, AC3.5, alh-3,
cest-1.2, sdha-1, ugt-48, nhx-8, gta-1, vha-11, C31H5.6, gcp-2.1, elo-6, ads-1, tpi-1, hyl-2, cpr-5, apy-1, cah-4, ech-7, coq-8, alh-1, asp-3, gst-36, rhr-1, gly-8, wars-1, ugt-58, mpc-1,
pbo-4, pcp-4, aldo-1, prdh-1, K02F3.2, eif-3.H, cyn-1, cept-1, ugt-17, nuo-5, dpyd-1, anmt-3, kat-1, haao-1, alh-6, pmt-2, fshr-1, vha-5, gcst-1, ZC434.9, B0303.11, gly-5, gsnl-1, zipt-13, zipt-2.1,
F09E5.3, elo-3, elo-1, ivd-1, ugt-6, ltah-1.2, inx-16, ugt-12, C38H2.2, gldc-1, abhd-3.2, men-1, mct-3, mdh-1, mxl-3, tnt-2, aco-2, Y16B4A.2, lipl-5, C45E5.1, nhx-2, hmit-1.3, fce-1, Y32F6B.1, W03D8.8,
fat-4, asp-2, pcp-3, alh-12, cpna-1, srf-3, alh-9, ctsa-3.1, abce-1, best-14, cpr-4, unc-54, hpd-1, slc-36.2, vha-6, vha-12, cpz-2, elo-2, elo-5, T10F2.2, ctsa-1.1, pcp-2, nduf-9, F25B5.3, eppl-1,
daf-22, K12H4.7, nkb-3, fars-1, aat-6, C14H10.3, smd-1, haf-9, adk-1, pept-1, aat-4, bcat-1, vha-16, C18B2.5, cest-2.2, kcc-1, anmt-2, asb-2, fard-1, etfa-1, pmt-1, amt-4, asp-5, tba-4, ges-1,
ipgm-1, F32H5.1, sec-23, ndus-8, spl-1, R07E3.1, inx-15, pfn-2, gba-1, atad-3, got-1.2, dhs-3, dhcr-24, T16G12.1, pgp-3, csq-1, C26B9.5, exc-15, oatr-1, aqp-8, Y47G6A.19, acox-1.4, nas-37, tdo-2, vha-4,
mct-4, zip-3, ugt-21, mppa-1
